Relations of Homo sapiens SHOX2 in curated interaction databases, through Pathway Commons

SHOX2 interacts with CASP6 (IntAct) [PMID 32814053]; CCT5 (IntAct) [PMID 32814053]; CDK4 (IntAct/BioGRID) [PMID 22094256]; COQ8A (IntAct) [PMID 32814053]; ELAVL1 (BioGRID) [PMID 19322201]; FGFR3 (IntAct) [PMID 32814053]; GRIN2C (IntAct) [PMID 32814053]; GRN (IntAct) [PMID 32814053]; HSPA8 (IntAct/BioGRID) [PMID 30021884]; KDM5B (BioGRID) [PMID 19336002]; KIF1B (IntAct) [PMID 32814053]; LAMP2 (IntAct) [PMID 32814053]; PIAS4 (IntAct) [PMID 32814053]; PRPF40A (IntAct) [PMID 32814053]; RNF11 (IntAct) [PMID 32814053]; TRIM29 (IntAct/BioGRID) [PMID 20211142]; WFS1 (IntAct) [PMID 32814053]; ZDHHC17 (IntAct/BioGRID) [PMID 24705354].